GO term: nuclear export signal receptor activity
Species: Rattus norvegicus
Database: Gene Ontology annotations
Description: Combining with a nuclear export signal (NES) on a cargo to be transported, to mediate transport of a the cargo through the nuclear pore, from the nuclear lumen to the cytoplasm. The cargo can be either a RNA or a protein.
Identifier: GO:0005049
Synonyms: NES receptor
Parent terms: is a nucleocytoplasmic carrier activity
Aspect: molecular function
Evidence codes: IBA biological aspect of ancestor; IEA electronic annotation; ISO sequence orthology

Genes annotated directly (6):
- Ipo13 (importin 13): enables, IBA
- Nup42 (nucleoporin 42): enables, IBA; ISO
- Ran (RAN, member RAS oncogene family): enables, ISO
- Ranbp17 (RAN binding protein 17): enables, IEA
- Xpo1 (exportin 1): enables, IEA; IBA; ISO
- Xpo7 (exportin 7): enables, IEA; IBA; ISO

Genes annotated directly: enables, IEA; ISO (6):
Calr Eif4enif1 Nup214 Xpo4 Xpo5 Xpo6
